Organism: Homo sapiens
Source: Rat Genome Database disease ontology annotations
Evidence codes: IAGP association of genotype and phenotype

Genes annotated directly (1):
- GLB1 (galactosidase beta 1): IAGP from ClinVar; IAGP from OMIM; IAGP from ClinVar PMID:10338095; 17 more

Disease: GM1 gangliosidosis type 2
A GM1 gangliosidosis that is characterized by slowly progressive generalized neurodegeneration and mild skeletal changes, with onset between 7 months and 3 years of age.
Identifier: DOID:0080501
Synonyms: generalized GM1 gangliosidosis, juvenile type; generalized GM1 gangliosidosis, late-infantile type; generalized GM1 gangliosidosis, type 2; generalized GM1 gangliosidosis, type II; GM1G2; GM1-gangliosidosis, type II
Parent terms: is a GM1 gangliosidosis
